Disease: nemaline myopathy 11
Species: Danio rerio
Database: Alliance of Genome Resources disease annotations
Description: A nemaline myopathy characterized by onset of slowly progressive muscle weakness in the first decade of life that has material basis in homozygous or compound heterozygous mutation in the MYPN gene on chromosome 10q21.
Identifier: DOID:0110933
Synonyms: CMYO24; CMYP4; congenital myopathy 24; MYPN-related myopathy; NEM11; nemaline myopathy 11, autosomal recessive
Parent terms: is a autosomal recessive disease; is a nemaline myopathy
Evidence codes: IEA electronic annotation

Associated genes (1):
- mypn (myopalladin): implicated via orthology, IEA based on MYPN (Hsa), Mypn (Mmu)
